GO term: succinate:fumarate antiporter activity
Species: Escherichia coli K-12
Database: Gene Ontology annotations
Description: Enables the transfer of a solute or solutes from one side of a membrane to the other according to the reaction: succinate(out) + fumarate(in) = succinate(in) + fumarate(out).
Identifier: GO:0005469
Parent terms: is a fumarate transmembrane transporter activity; is a succinate transmembrane transporter activity; is a antiporter activity
Aspect: molecular function
Evidence codes: EXP inferred from experiment; IBA biological aspect of ancestor; IDA direct assay

Genes annotated directly (3):
- dcuA (C4-dicarboxylate transporter DcuA): enables, IDA PMID:7961398; IDA PMID:8955408; IBA
- dcuB (anaerobic C4-dicarboxylate transporter DcuB): enables, IDA PMID:7961398; IDA PMID:8955408; IBA
- dcuC (anaerobic C4-dicarboxylate transporter DcuC): enables, IDA PMID:10368146; EXP PMID:8955408
